# Broad Metacarpals

Organism: Homo sapiens
Source: Harmonizome dataset DisGeNET Gene-Phenotype Associations
Set type: phenotype
Association: gene-phenotype associations curated from genetic association studies
Measurement: genetic association by data aggregation from genome-wide association and other genetic association studies

Abnormally broad metacarpal bones. (Human Phenotype Ontology, HP_0001230)

Genes (12):
ADAMTS10, BGN, BMPR1B, DDR2, FBN1, FGFR1, GDF5, IHH, MMP14, MMP2, NPR2, SLC26A2

Link: https://www.disgenet.org/browser/0/1/0/C1842229
